Disease: autosomal recessive spinocerebellar ataxia 30
Species: Drosophila melanogaster
Database: Alliance of Genome Resources disease annotations
Description: An autosomal recessive cerebellar ataxia characterized by childhood-onset global developmental delay with variably impaired intellectual development, motor dysfunction, and cerebellar ataxia that has material basis in homozygous mutation in the PITRM1 gene on chromosome 10p15.
Identifier: DOID:0070411
Synonyms: PITRM1-RELATED CONDITION; SCAR30
Parent terms: is a autosomal recessive cerebellar ataxia
Evidence codes: IEA electronic annotation

Associated genes (1):
- CG3107 (uncharacterized protein): implicated via orthology, IEA based on PITRM1 (Hsa)
